# abolished meiosis II

Organism: Schizosaccharomyces pombe
Source: PomBase single-locus phenotype annotations

A cellular process phenotype in which the second meiotic nuclear division, in which two chromatids in each chromosome are normally separated, does not occur.

Genes whose perturbation gives this phenotype (6):
- cdc13 (G2/M B-type cyclin Cdc13): cdc13-117 (amino_acid_mutation, Not assayed or wild type, microscopy) PMID:7498766; cdc13+ (wild_type, Knockdown, microscopy) PMID:25891897
- cdc2 (cyclin-dependent protein kinase Cdk1/Cdc2): cdc2-33 (amino_acid_mutation, Not assayed or wild type, microscopy) PMID:7498766; cdc2-7 (unknown, Not assayed or wild type, microscopy) PMID:7498766
- cdc25 (protein tyrosine phosphatase Cdc25): cdc25-22 (amino_acid_mutation, Not assayed or wild type, microscopy) PMID:7498766
- mes1 (protein Mes1): mes1-K0 (amino_acid_mutation, Not assayed or wild type, microscopy) PMID:21389117; mes1delta (deletion, Western blot assay) PMID:21389117; mes1delta (deletion, microscopy) PMID:21389117
- rec8 (meiotic cohesin complex kleisin subunit Rec8): rec8-RDRD (amino_acid_mutation, Not assayed or wild type, microscopy) PMID:14972679
- slp1 (ubiquitin ligase Slp1): slp1-NF410 (unknown, Not assayed or wild type, Western blot assay) PMID:21389117

Identifier: FYPO:0003379
Synonyms: abolished second meiotic nuclear division; absent meiosis II; meiosis II abolished; meiosis II: absent
Parent terms: is a abolished meiosis; is a abnormal meiosis II
